Gene list: CONGENITAL HEART DISEASE
Species: Homo sapiens
Database: Enrichr library ClinVar 2025
Set type: genes associated with a disease
Resource: https://www.ncbi.nlm.nih.gov/clinvar/

Genes (21):
ABL1, ACVR1, BCL11B, CTNNA3, DCHS1, DNAH9, DTNA, EEF1A2, FOXP1, GATA4, HOXA13, LRP2, MESP1, MYH6, MYL2, MYO5A, POLA1, RECQL4, SCN5A, SH3BP2, SLC39A14
